Organism: Mus musculus
Source: Alliance of Genome Resources disease annotations
Evidence codes: IEA electronic annotation

Associated genes (1):
- Il13 (interleukin 13): implicated via orthology, IEA based on IL13 (Hsa)

Disease: egg allergy
A food allergy that is an allergy or hypersensitivity to dietary substances from the yolk or whites of eggs, causing an overreaction of the immune system which may lead to severe physical symptoms.
Identifier: DOID:4377
Synonyms: allergy to eggs; egg allergies; egg hypersensitivities; egg hypersensitivity
Parent terms: is a food allergy
